# silibinin

Organism: Homo sapiens
Source: Harmonizome dataset GeneRIF Biological Term Annotations
Set type: biological term
Association: gene-biological term associations from literature-supported statements describing functions of genes
Measurement: association by literature curation

Genes (21):
ALDH1A3, BBC3, BIRC5, CASP2, CDH1, CDKN1A, EGFR, ICAM1, JUN, MAPK1, MAPK14, MAPK3, MAPK8, MIR21, MMP2, MMP9, MUC5AC, PLAU, STAT3, TGFA, TP53
